Gloeothece citriformis PCC 7424: curated Gene Ontology annotations
Source: UniProt-GOA
Evidence codes: EXP inferred from experiment; ISS sequence or structural similarity

ATP hydrolysis activity (molecular function, GO:0016887)
- mcdA (Maintenance of carboxysome distribution protein A): enables, EXP PMID:31106331

carboxysome (cellular component, GO:0031470)
- mcdB (Maintenance of carboxysome distribution protein B): located in, ISS

cytoplasm (cellular component, GO:0005737)
- mcdA: located in, ISS
